Gene list: developmental growth variant WBPhenotype:0001015
Species: Caenorhabditis elegans
Database: WormEnrichr library Phenotypes WormBase 2018
Set type: genes associated with a phenotype

Genes (10):
wrm-1, xpa-1, let-470, let-429, osm-1, nst-1, rpn-10, vps-45, lin-44, 21ur-15445
